Set: anisakiasis
Species: Homo sapiens
Database: Harmonizome dataset DISEASES Text-mining Gene-Disease Association Evidence Scores
Description: A parasitic helminthiasis infectious disease that results_in infection located_in intestinal mucosa with larvae of the nematodes transmitted_by ingestion of raw or poorly cooked saltwater fish, has_material_basis_in Anisakis simplex or has_material_basis_in Pseudoterranova decipiens and has_symptom abdominal pain, has_symptom nausea and vomiting. Invasive anisakiasis results in the infection of omentum, pancreas, liver, and lung. (Human Disease Ontology, DOID_7033)
Set type: disease
Association: gene-disease associations from automated text-mining of biomedical literature
Measurement: association by text-mining

Genes (13):
- AGAP2 (ArfGAP with GTPase domain, ankyrin repeat and PH domain 2)
- IGHE (immunoglobulin heavy constant epsilon)
- RALA (RAS like proto-oncogene A)
- CST4 (cystatin S)
- SRI (sorcin)
- RNASE3 (ribonuclease A family member 3)
- TES (testin LIM domain protein)
- CD79A (CD79a molecule)
- HLA-DQA1 (major histocompatibility complex, class II, DQ alpha 1)
- LCK (LCK proto-oncogene, Src family tyrosine kinase)
- ACHE (acetylcholinesterase (Yt blood group))
- ATP12A (ATPase H+/K+ transporting non-gastric alpha2 subunit)
- ATP4A (ATPase H+/K+ transporting subunit alpha)
